METFORMIN
Homo sapiens, Enrichr library DGIdb Drug Targets 2024

Set type: protein targets of a drug or compound
Resource: https://dgidb.org/

Genes (36):
- SLC2A2 (solute carrier family 2 member 2)
- MAP2K1 (mitogen-activated protein kinase kinase 1)
- SRR (serine racemase)
- PIK3CA (phosphatidylinositol-4,5-bisphosphate 3-kinase catalytic subunit alpha)
- PRPF31 (pre-mRNA processing factor 31)
- SLC29A4 (solute carrier family 29 member 4)
- CPA6 (carboxypeptidase A6)
- NBEA (neurobeachin)
- CAPN10 (calpain 10)
- TCF7L2 (transcription factor 7 like 2)
- PRKAG3 (protein kinase AMP-activated non-catalytic subunit gamma 3)
- IDH1 (isocitrate dehydrogenase (NADP(+)) 1)
- IL1B (interleukin 1 beta)
- CSMD1 (CUB and Sushi multiple domains 1)
- IGF1R (insulin like growth factor 1 receptor)
- PRKAB1 (protein kinase AMP-activated non-catalytic subunit beta 1)
- PRKAG2 (protein kinase AMP-activated non-catalytic subunit gamma 2)
- NR1I2 (nuclear receptor subfamily 1 group I member 2)
- PRKAB2 (protein kinase AMP-activated non-catalytic subunit beta 2)
- PTEN (phosphatase and tensin homolog)
- PRKAA1 (protein kinase AMP-activated catalytic subunit alpha 1)
- PPARG (peroxisome proliferator activated receptor gamma)
- STK11 (serine/threonine kinase 11)
- KRAS (KRas proto-oncogene, GTPase)
- ACACB (acetyl-CoA carboxylase beta)
- FMO5 (flavin containing dimethylaniline monoxygenase 5)
- SLC22A3 (solute carrier family 22 member 3)
- SLC19A3 (solute carrier family 19 member 3)
- HRAS (HRas proto-oncogene, GTPase)
- PRKAA2 (protein kinase AMP-activated catalytic subunit alpha 2)
- NRAS (NRAS proto-oncogene, GTPase)
- PPARA (peroxisome proliferator activated receptor alpha)
- PRKAG1 (protein kinase AMP-activated non-catalytic subunit gamma 1)
- KCNJ11 (potassium inwardly rectifying channel subfamily J member 11)
- MTOR (mechanistic target of rapamycin kinase)
- HNF1B (HNF1 homeobox B)
